# CSRNP1 (cysteine and serine rich nuclear protein 1)

Organism: Homo sapiens
Source: ChEA3 tissue library, brain
Content: genes co-expressed with the factor in samples of this tissue

Co-expressed genes (300):
NKG7, MPO, LYZ, PLEK, RETN, PRTN3, UBE2CP1, HNRNPRP2, RNASE6, FOSL2, NLRC4, NPIPB11, OR7E62P, RP11-314N13.10, EIF5P2, RP11-81M19.1, RHOB, P2RY2, BSG, FURIN, GADD45B, ITM2C, TARS2P1, PNPLA6, BHLHE40,
GSN, HLA-E, TMBIM1, ZFP36, CTSD, PSAP, CSRP1, APOE, CDC42EP1, RUSF1, FKBP8, SEMA3G, TFE3, TSC22D4, SHISA4, SUN2, TNFSF12, ACADVL, DPP7, SSH3, MAP4, PTPA, IGSF8, HSPB8, MTSS2,
CD53, EPAS1, GAS2L1, LRRC32, MAFK, GRINA, NOD2, CD81, CEBPA, NFIX, PLN, PCDHGC3, CLDN9, C1orf162, NUCB1, CD74, IRF2BP1, RP11-295K3.1, ZER1, MNDA, MINK1, RP11-686D22.3, PLXND1, ARHGEF2, PFKP,
PEA15, PLD3, ANAPC2, GRK2, CAPN1, ZBTB47, HTRA1, PRDX5, NAPA, NDRG1, CLPTM1, AP2M1, NDST1, ARHGDIA, TESK1, INTS1, CRYAB, LTBP3, NDRG2, TNS2, CD1D, TPP1, AGT, PRKCSH, ADORA1,
PLEKHB1, VSIR, LY6E, RAB5C, GPRC5B, PBXIP1, ABHD8, RGCC, CLIP2, APLP1, GIT1, NHERF2, MLF2, JUNB, MEF2D, RPS6KA4, SGK1, PER1, ITPKB, ATP6AP1, PARVG, IRF8, ITM2B, ARHGAP23, THRA,
SCAF1, TOM1L2, ATP1A1, CLU, FABP5P3, MGLL, ACO2, CEP170B, ITPK1, PEBP1P3, APBB1, ST6GALNAC6, NBL1, WBP2, MLC1, ISY1-RAB43, IPO13, JADE2, OGDH, KLC2, SQSTM1, SH3TC1, ANXA6, KLF2, ITGAV,
ARFGAP1, TRIM47, FAM107A, BCL6, AFAP1L2, BIN1, PIP5K1C, MAPK8IP3, VWF, DUSP2, TICAM1, CTSF, PTGDS, CST3, ALDH4A1, RASD1, EPHX1, RAB11FIP5, CTSZ, OGFR, ARAP1, DNAJB2, PLXNB3, SEC14L2, ZC3H7B,
LAPTM5, NOMO1, PPP2R5B, ADD1, SPATA20, PYGB, MAPK8IP1, ZYX, HLA-C, NACC2, TGOLN2, S100A9, SLC22A17, ARF3, GNB1, PADI2, INF2, PTTG1P1, TLE5, PCDH1, SIRPA, SLC7A5, ARRDC2, TJP2, ALDOC,
ABCA3, IGFBP7, GPAA1, TP53INP2, SPOCK1, APLP2, TBC1D9B, CAPNS1, PLEKHM2, ABCA2, ABTB1, SFXN3, PREX1, ATN1, MLLT6, SEPTIN8, GDI1, TMCC2, MAP1LC3A, RNH1, NACC1, ZBTB7B, CADM4, ATP6V0E2, CLSTN1,
PPP1R9B, DVL1, CBX7, ATP2A2, S100Z, ZCCHC24, TNK2, ADAM15, BOK, CSF1R, RAB1B, NR1D1, PFKL, PAQR6, SPRYD3, TTYH2, KIFC2, AARS1, TNFRSF21, RUSC2, PFKFB3, ACTN4, SEMA3B, BTBD2, GFAP,
MAP3K10, GPR37L1, ALDOA, SIRT2, ILRUN, SBF1, RANGAP1, TMEM259, ARID5A, HCN2, DGKZ, CD99L2, FOXO4, KLF9, PPP6R1, DNAJC5, USP5, SNTA1, FXYD1, TPCN1, HDAC5, TAOK2, XAB2, PPP1R12C, COL16A1,
ANXA11, HK1, TMEM59L, ADGRB2, ATP1B2, ZBTB4, TMEM151A, DKK3, HSPA2, ARHGEF17, TUBB4A, NCDN, SEPTIN5, SYNPO, CNP, NDUFV1, DLG4, HIP1R, FAIM2, P2RX1, SEPTIN4, NFE2L1, KLHDC3, SNPH, APP
